Disease: intellectual disability, X-linked 49
Species: Homo sapiens
Database: GenCC gene-disease validity submissions
Identifier: MONDO:0010250

Genes (1):
- CLCN4 (Cl-/H+ antiporter 4): strong (x-linked, Ambry Genetics); strong (x-linked, Labcorp Genetics (formerly Invitae)) PMID:23647072 PMID:27550844; strong (x-linked, G2P) PMID:23647072 PMID:25644381; supportive (x-linked, Orphanet) PMID:27550844
